# TNFRSF19

Organism: Homo sapiens
Source: Harmonizome dataset Pathway Commons Protein-Protein Interactions
Set type: interacting protein
Association: protein-protein associations from low-throughput or high-throughput protein-protein interaction data
Measurement: association by data aggregation

tumor necrosis factor receptor superfamily, member 19. The protein encoded by this gene is a member of the TNF-receptor superfamily. This receptor is highly expressed during embryonic development. It has been shown to interact with TRAF family members, and to activate JNK signaling pathway when overexpressed in cells. This receptor is capable of inducing apoptosis by a caspase-independent mechanism, and it is thought to play an essential role in embryonic development. Alternatively spliced transcript variants encoding distinct isoforms have been described. [provided by RefSeq, Jul 2008] (NCBI Entrez Gene Database, 55504)

Genes (7):
LINGO1 RTN4R TRAF1 TRAF2 TRAF3 TRAF5 TRAF6

Link: http://www.ncbi.nlm.nih.gov/gene/55504
